# thymidylate synthase activity

Organism: Candidozyma auris
Source: Gene Ontology annotations
Aspect: molecular function
Evidence codes: IEA electronic annotation

Catalysis of the reaction: 5,10-methylenetetrahydrofolate + dUMP = 7,8-dihydrofolate + thymidylate.

Genes annotated directly (1):
- CJI97_005101: enables, IEA

Identifier: GO:0004799
Parent terms: is a 5,10-methylenetetrahydrofolate-dependent methyltransferase activity
